# muscle layer of primitive bladder

Organism: Mus musculus
Source: Alliance of Genome Resources curated wild-type expression
Aspect: anatomical structure

The muscle layer of primitive bladder (mupbl) (syn: smooth muscle layer of primitive bladder) (TS:21-21). Smooth muscle differentiation, marked by Myocd, is first seen at TS:21 in the fundus or bladder dome which moves towards the bladder neck. Marked by smooth muscle actins and myosins such as smooth muscle alpha-actin, smooth muscle gamma-actin, smooth muscle myosin heavy chain, and Tgfb1. Differentiates into the detrusor muscle of bladder (TS:22-TS:28).

Genes expressed here (2):
- Myocd (myocardin): (TS21, RNA in situ) PMID:12397177
- Acta2 (actin alpha 2, smooth muscle, aorta): (TS21, immunohistochemistry) PMID:19303107; (TS21, immunohistochemistry) PMID:25968320

Identifier: EMAPA:36090
Parent terms: part of primitive bladder
